GO term: FACT complex
Species: Candida albicans SC5314
Database: Gene Ontology annotations
Description: A histone chaperone complex that facilitates nucleosome disassembly and reassembly upon DNA or RNA polymerase passage.
Identifier: GO:0035101
Synonyms: Facilitates chromatin transcription complex
Parent terms: is a transcription elongation factor complex; part of chromatin
Aspect: cellular component
Evidence codes: IBA biological aspect of ancestor

Genes annotated directly (2):
- POB3 (FACT complex subunit): part of, IBA
- CDC68 (chromatin-remodeling protein): part of, IBA
